# TG(18:1(9Z)/18:4(6Z,9Z,12Z,15Z)/24:1(15Z))

Organism: Homo sapiens
Source: Harmonizome dataset HMDB Metabolites of Enzymes
Set type: metabolite
Association: protein-metabolite associations by manual literature curation
Measurement: association by literature curation

Genes (34):
- PLB1 (phospholipase B1)
- PNLIPRP1 (pancreatic lipase related protein 1)
- LIPA (lipase A, lysosomal acid type)
- LIPC (lipase C, hepatic type)
- LIPG (lipase G, endothelial type)
- SLC27A1 (solute carrier family 27 member 1)
- APOC3 (apolipoprotein C3)
- CES1 (carboxylesterase 1)
- LPL (lipoprotein lipase)
- CEL (carboxyl ester lipase)
- CD36 (CD36 molecule (CD36 blood group))
- MOGAT3 (monoacylglycerol O-acyltransferase 3)
- MOGAT2 (monoacylglycerol O-acyltransferase 2)
- CETP (cholesteryl ester transfer protein)
- DGAT1 (diacylglycerol O-acyltransferase 1)
- LIPE (lipase E, hormone sensitive type)
- APOA5 (apolipoprotein A5)
- DGAT2 (diacylglycerol O-acyltransferase 2)
- MOGAT1 (monoacylglycerol O-acyltransferase 1)
- PNPLA3 (patatin like domain 3, 1-acylglycerol-3-phosphate O-acyltransferase)
- P4HB (prolyl 4-hydroxylase subunit beta)
- MGLL (monoglyceride lipase)
- APOE (apolipoprotein E)
- APOA4 (apolipoprotein A4)
- APOB (apolipoprotein B)
- PNPLA4 (patatin like domain 4, phospholipase and triacylglycerol lipase)
- PNLIP (pancreatic lipase)
- CPT1A (carnitine palmitoyltransferase 1A)
- LIPF (lipase F, gastric type)
- PNLIPRP2 (pancreatic lipase related protein 2 (gene/pseudogene))
- CPT2 (carnitine palmitoyltransferase 2)
- APOA1 (apolipoprotein A1)
- MTTP (microsomal triglyceride transfer protein)
- CPT1B (carnitine palmitoyltransferase 1B)

Link: http://www.hmdb.ca/metabolites/HMDB50185
